microRNA set: GO0031365 n terminal protein amino acid modification
Species: Homo sapiens
Database: miEAA, miRWalk GO mature

microRNAs (7):
- hsa-let-7c-5p
- hsa-miR-124-3p
- hsa-miR-155-5p
- hsa-miR-16-5p
- hsa-miR-181a-5p
- hsa-miR-24-3p
- hsa-miR-34a-5p
